Organism: Gallus gallus
Source: miEAA, miRBase Seed family mature

microRNAs (2):
- gga-miR-1597-3p
- gga-miR-6583-5p

microRNA set: GAGGAGC
